# Echovirus E7 VP1

Organism: Homo sapiens
Source: Enrichr library Virus-Host PPI P-HIPSTer 2020
Set type: human proteins that interact, or are predicted to interact, with a virus or viral protein
Resource: http://phipster.org/

Genes (41):
- UBC (ubiquitin C)
- TP53 (tumor protein p53)
- SFN (stratifin)
- FN1 (fibronectin 1)
- YWHAG (tyrosine 3-monooxygenase/tryptophan 5-monooxygenase activation protein gamma)
- CFHR2 (complement factor H related 2)
- CD55 (CD55 molecule (Cromer blood group))
- SRC (SRC proto-oncogene, non-receptor tyrosine kinase)
- SELP (selectin P)
- GSK3B (glycogen synthase kinase 3 beta)
- CFHR4 (complement factor H related 4)
- STAT1 (signal transducer and activator of transcription 1)
- NPM1 (nucleophosmin 1)
- GRB2 (growth factor receptor bound protein 2)
- GABBR1 (gamma-aminobutyric acid type B receptor subunit 1)
- C4BPB (complement component 4 binding protein beta)
- BRCA1 (BRCA1 DNA repair associated)
- CFHR3 (complement factor H related 3)
- YWHAZ (tyrosine 3-monooxygenase/tryptophan 5-monooxygenase activation protein zeta)
- CSNK2A1 (casein kinase 2 alpha 1)
- SRPX (sushi repeat containing protein X-linked)
- STAT3 (signal transducer and activator of transcription 3)
- TAPBP (TAP binding protein)
- CFHR5 (complement factor H related 5)
- YWHAH (tyrosine 3-monooxygenase/tryptophan 5-monooxygenase activation protein eta)
- CFH (complement factor H)
- FBLN7 (fibulin 7)
- CSMD1 (CUB and Sushi multiple domains 1)
- YWHAQ (tyrosine 3-monooxygenase/tryptophan 5-monooxygenase activation protein theta)
- CDK2 (cyclin dependent kinase 2)
- SVEP1 (sushi, von Willebrand factor type A, EGF and pentraxin domain containing 1)
- ICAM1 (intercellular adhesion molecule 1)
- EP300 (EP300 lysine acetyltransferase)
- CD46 (CD46 molecule)
- CFHR1 (complement factor H related 1)
- BAG3 (BAG cochaperone 3)
- YWHAB (tyrosine 3-monooxygenase/tryptophan 5-monooxygenase activation protein beta)
- YWHAE (tyrosine 3-monooxygenase/tryptophan 5-monooxygenase activation protein epsilon)
- VCAM1 (vascular cell adhesion molecule 1)
- CSMD2 (CUB and Sushi multiple domains 2)
- ATM (ATM serine/threonine kinase)
